Organism: Caenorhabditis elegans
Source: Alliance of Genome Resources curated wild-type expression

Genes expressed here (50):
- ace-3 (Carboxylic ester hydrolase): (Nematoda Life Stage, in situ reporter) PMID:26705699
- ace-4 (Carboxylic ester hydrolase): (Nematoda Life Stage, in situ reporter) PMID:26705699
- acr-2 (Acetylcholine receptor subunit beta-type acr-2): (Nematoda Life Stage, in situ reporter) PMID:33378642
- cam-1 (Tyrosine-protein kinase receptor cam-1): (Nematoda Life Stage, in situ reporter) PMID:10556063
- ceh-1 (Homeobox protein ceh-1): (L4 larva Ce, in situ reporter) PMID:32814896; (Nematoda Life Stage, in situ reporter) PMID:33378642
- ceh-100 (Homeobox domain-containing protein): (L4 larva Ce, expression assay) PMID:32814896
- ceh-21 (Homeobox protein ceh-21): (L4 larva Ce, in situ reporter) PMID:32814896
- ceh-30 (Homeobox protein ceh-30): (L4 larva Ce, in situ reporter) PMID:32814896
- ceh-38 (Homeobox protein ceh-38;One cut domain family member): (L4 larva Ce, in situ reporter) PMID:32814896
- ceh-39 (Homeobox protein ceh-39): (L4 larva Ce, in situ reporter) PMID:32814896
- ceh-41 (Homeobox domain-containing protein): (L4 larva Ce, in situ reporter) PMID:32814896
- ceh-44 (Homeobox protein cut-like ceh-44): (L4 larva Ce, expression assay) PMID:32814896
- ceh-48 (One cut domain family member): (L4 larva Ce, in situ reporter) PMID:32814896
- ceh-58 (Homeobox domain-containing protein): (L4 larva Ce, expression assay) PMID:32814896
- ceh-74 (Homeobox domain-containing protein): (L4 larva Ce, in situ reporter) PMID:32814896
- ceh-82 (Homeobox domain-containing protein): (L4 larva Ce, in situ reporter) PMID:32814896
- ceh-88 (Homeobox domain-containing protein): (L4 larva Ce, in situ reporter) PMID:32814896
- ceh-89 (Homeodomain-only protein): (L4 larva Ce, expression assay) PMID:32814896
- ceh-9 (Homeobox protein ceh-9): (Nematoda Life Stage, in situ reporter) PMID:33378642; (L4 larva Ce, in situ reporter) PMID:32814896
- cho-1 (High-affinity choline transporter 1): (Nematoda Life Stage, in situ reporter) PMID:26705699
- ckr-1 (G-protein coupled receptors family 1 profile domain-containing protein): (Nematoda Life Stage, in situ reporter) PMID:34766905
- dop-3 (Dopamine receptor 3): (Nematoda Life Stage, in situ reporter) PMID:33378642
- dop-6 (G-protein coupled receptors family 1 profile domain-containing protein): (Nematoda Life Stage, in situ reporter) PMID:33378642
- eat-4 (Major facilitator superfamily (MFS) profile domain-containing protein;putative vesicular glutamate transporter eat-4): (Nematoda Life Stage, in situ reporter) PMID:33378642
- flp-13 (SPSAVPLIRF-amide): (Nematoda Life Stage, in situ reporter) PMID:33378642
- flp-22 (SPSAKWMRF-amide 3): (Nematoda Life Stage, in situ reporter) PMID:15236235
- knl-1 (Outer kinetochore KNL1 complex subunit knl-1): (Nematoda Life Stage, expression assay) PMID:38656792
- lad-2 (Ig-like domain-containing protein;Neuroglian): (Nematoda Life Stage, in situ reporter) PMID:33378642
- lgc-38 (Gamma-aminobutyric acid receptor subunit beta): (Nematoda Life Stage, in situ reporter) PMID:27740909
- lim-4 (LIM/homeobox protein lim-4): (Nematoda Life Stage, in situ reporter) PMID:33378642; (Nematoda Life Stage, in situ reporter) PMID:10421632; 1 more
- lin-41 (Protein lin-41): (Nematoda Life Stage, expression assay) PMID:35622497
- ndc-80 (Kinetochore protein ndc-80): (Nematoda Life Stage, expression assay) PMID:38656792
- npr-1 (Neuropeptide receptor npr-1): (Nematoda Life Stage, in situ reporter) PMID:12410311
- npr-4 (G-protein coupled receptors family 1 profile domain-containing protein): (Nematoda Life Stage, in situ reporter) PMID:19356718
- odr-2 (Homolog of Odr-2 (Two);Protein quiver;Protein sleepless): (Nematoda Life Stage, in situ reporter) PMID:11139503
- pdf-1 (Pigment dispersing factor homolog pdf-1): (Nematoda Life Stage, in situ reporter) PMID:33378642
- ser-2 (G-protein coupled receptors family 1 profile domain-containing protein;Tyramine receptor Ser-2): (Nematoda Life Stage, in situ reporter) PMID:33378642
- srab-20 (Serpentine Receptor, class AB (Class A-like)): (Nematoda Life Stage, in situ reporter) PMID:33378642
- tab-1 (Homeobox domain-containing protein): (Nematoda Life Stage, in situ reporter); (Nematoda Life Stage, in situ reporter) PMID:33378642
- unc-103 (Cyclic nucleotide-binding domain-containing protein;Potassium voltage-gated channel unc-103): (Nematoda Life Stage, in situ reporter) PMID:16399684
- unc-17 (Vesicular acetylcholine transporter unc-17): (Nematoda Life Stage, in situ reporter) PMID:26705699
- unc-42 (Homeobox protein unc-42): (L4 larva Ce, expression assay) PMID:32814896; (Nematoda Life Stage, in situ reporter) PMID:33378642; 3 more
- unc-47 (Vesicular GABA transporter): (Nematoda Life Stage, in situ reporter) PMID:27740909
- unc-7 (Innexin;Innexin unc-7): (Nematoda Life Stage, in situ reporter) PMID:19621339
- unc-8 (Degenerin unc-8): (Nematoda Life Stage, in situ reporter) PMID:33378642
- vab-3 (Paired box protein 6 homolog): (L4 larva Ce, in situ reporter) PMID:32814896
- vem-1 (Protein vem-1): (Nematoda Life Stage, in situ reporter) PMID:15483120
- zag-1 (Zinc finger E-box-binding homeobox protein zag-1): (Nematoda Life Stage, in situ reporter) PMID:30291162; (L4 larva Ce, in situ reporter) PMID:32814896
- zfh-2 (Zinc Finger and Homeobox;Zinc finger homeobox protein 4;Zinc finger protein): (L4 larva Ce, expression assay) PMID:32814896
- zig-5 (Zwei Ig domain protein zig-5): (Nematoda Life Stage, in situ reporter) PMID:11809975

Structure: RIVR
Ring interneuron
Identifier: WBbt:0005041
Parent terms: is a lateral ganglion right neuron; is a head neuron; is a RIV
